Organism: Escherichia coli K-12
Source: Gene Ontology annotations
Aspect: molecular function
Evidence codes: IBA biological aspect of ancestor; IEA electronic annotation; ISA sequence alignment

Genes annotated directly (3):
- nupX: enables, IEA; IBA
- psuT (putative pseudouridine transporter): enables, IEA; IBA
- xapB (xanthosine:H(+) symporter XapB): enables, IEA; ISA PMID:7559336

Genes annotated directly: enables, IEA (4):
tsx nupC nupG yegT

Further genes annotated to more specific terms (3):
nepI, pnuC, punC

GO term: nucleoside transmembrane transporter activity
Enables the transfer of a nucleoside, a nucleobase linked to either beta-D-ribofuranose (ribonucleoside) or 2-deoxy-beta-D-ribofuranose, (a deoxyribonucleotide) from one side of a membrane to the other.
Identifier: GO:0005337
Parent terms: is a nucleobase-containing compound transmembrane transporter activity; is a carbohydrate derivative transmembrane transporter activity
Child terms with annotated genes: purine nucleoside transmembrane transporter activity (3); pyrimidine nucleoside transmembrane transporter activity (4); nucleoside-specific channel forming porin activity (1); nucleoside:proton symporter activity (2); nicotinamide riboside transmembrane transporter activity (1)
